Organism: Homo sapiens
Source: Harmonizome dataset HMDB Metabolites of Enzymes
Set type: metabolite
Association: protein-metabolite associations by manual literature curation
Measurement: association by literature curation

Genes (39):
- APOA1 (apolipoprotein A1)
- APOA4 (apolipoprotein A4)
- APOA5 (apolipoprotein A5)
- APOB (apolipoprotein B)
- APOC2 (apolipoprotein C2)
- APOC3 (apolipoprotein C3)
- APOE (apolipoprotein E)
- CD36 (CD36 molecule (CD36 blood group))
- CEL (carboxyl ester lipase)
- CES1 (carboxylesterase 1)
- CETP (cholesteryl ester transfer protein)
- CPT1A (carnitine palmitoyltransferase 1A)
- CPT1B (carnitine palmitoyltransferase 1B)
- CPT2 (carnitine palmitoyltransferase 2)
- DGAT1 (diacylglycerol O-acyltransferase 1)
- DGAT2 (diacylglycerol O-acyltransferase 2)
- GPAT3 (glycerol-3-phosphate acyltransferase 3)
- LIPA (lipase A, lysosomal acid type)
- LIPC (lipase C, hepatic type)
- LIPE (lipase E, hormone sensitive type)
- LIPF (lipase F, gastric type)
- LIPG (lipase G, endothelial type)
- LPL (lipoprotein lipase)
- MGLL (monoglyceride lipase)
- MOGAT1 (monoacylglycerol O-acyltransferase 1)
- MOGAT2 (monoacylglycerol O-acyltransferase 2)
- MOGAT3 (monoacylglycerol O-acyltransferase 3)
- MTTP (microsomal triglyceride transfer protein)
- P4HB (prolyl 4-hydroxylase subunit beta)
- PLB1 (phospholipase B1)
- PLIN4 (perilipin 4)
- PNLIP (pancreatic lipase)
- PNLIPRP1 (pancreatic lipase related protein 1)
- PNLIPRP2 (pancreatic lipase related protein 2 (gene/pseudogene))
- PNLIPRP3 (pancreatic lipase related protein 3)
- PNPLA2 (patatin like domain 2, triacylglycerol lipase)
- PNPLA3 (patatin like domain 3, 1-acylglycerol-3-phosphate O-acyltransferase)
- PNPLA4 (patatin like domain 4, phospholipase and triacylglycerol lipase)
- SLC27A1 (solute carrier family 27 member 1)

Set: TG(20:1(11Z)/20:1(11Z)/20:1(11Z))
Link: http://www.hmdb.ca/metabolites/HMDB05464
